Organism: Homo sapiens
Source: miEAA, miRWalk GO mature

microRNAs (7):
- hsa-miR-124-3p
- hsa-miR-16-5p
- hsa-miR-26b-5p
- hsa-miR-455-3p
- hsa-miR-484
- hsa-miR-615-3p
- hsa-miR-92a-3p

microRNA set: GO0015108 chloride transmembrane transporter activity
